Organism: Homo sapiens
Source: Human Phenotype Ontology gene annotations

Genes with this phenotype in their diseases (11):
- EDN3 (endothelin 3): Waardenburg syndrome type 4B (OMIM:613265); Waardenburg-Shah syndrome (ORPHA:897, very frequent)
- EDNRB (endothelin receptor type B): ABCD syndrome (OMIM:600501, 1/1); Waardenburg syndrome type 4A (OMIM:277580); Waardenburg-Shah syndrome (ORPHA:897, very frequent)
- KIT (KIT proto-oncogene, receptor tyrosine kinase): Piebaldism (ORPHA:2884, frequent)
- MC1R (melanocortin 1 receptor): Oculocutaneous albinism type 2 (ORPHA:79432, frequent)
- MITF (melanocyte inducing transcription factor): Waardenburg syndrome type 2A (OMIM:193510); Tietz syndrome (ORPHA:42665, very frequent); Tietz syndrome (OMIM:103500, 11/11); 1 more
- MYO5A (myosin VA): Griscelli syndrome type 1 (OMIM:214450, 2/2)
- OCA2 (OCA2 melanosomal transmembrane protein): Oculocutaneous albinism type 2 (ORPHA:79432, frequent)
- PAX3 (paired box 3): Waardenburg syndrome type 1 (ORPHA:894, very frequent); Waardenburg syndrome type 1 (OMIM:193500); Waardenburg syndrome type 3 (OMIM:148820, 2/2)
- SNAI2 (snail family transcriptional repressor 2): Piebaldism (ORPHA:2884, frequent)
- SOX10 (SRY-box transcription factor 10): Waardenburg syndrome type 4C (OMIM:613266); Waardenburg syndrome type 2E (OMIM:611584); PCWH syndrome (OMIM:609136); 1 more
- TYRP1 (tyrosinase related protein 1): Oculocutaneous albinism type 3 (ORPHA:79433, occasional)

Phenotype: White eyebrow
White color (lack of pigmentation) of the eyebrow.
Identifier: HP:0002226
Synonyms: Depigmented eyebrow; Hypopigmented eyebrow; Pale eyebrow
Parent terms: is a Abnormal eyebrow morphology; is a Abnormality of hair pigmentation
